# ethmoid sinusitis

Organism: Homo sapiens
Source: Rat Genome Database disease ontology annotations
Evidence codes: IEP expression pattern

A sinusitis which involves infection of ethmoid sinuses that causes pain or pressure behind and between the eyes, tearing, and headache over the forehead.

Genes annotated directly (1):
- CCL7 (C-C motif chemokine ligand 7): IEP PMID:9800627

Identifier: DOID:9507
Synonyms: ethmoidal sinusitides; ethmoidal sinusitis; ethmoiditis; ethmoid sinusitides
Parent terms: is a sinusitis
